Adult-onset citrullinemia type II
Homo sapiens, Enrichr library Rare Diseases AutoRIF ARCHS4 Predictions

Set type: genes associated with a disease
Resource: https://amp.pharm.mssm.edu/geneshot/

Genes (200):
PC SLC2A2 SDS ARG1 PLG CFHR3 PCK1 GPX2 F5 NAT2 CFI CFHR5 ITIH1 CPN1 UROC1 PAH FGA HGFAC PCYT2 RP5-966M1.6 GLYAT ABCG5 EPHX1 HAO2 BAAT
AGXT SLC39A14 HP ADH1A ABCC6 CFHR2 F7 DIO1 C4BPA SEMA4G C4A APOC4-APOC2 SERPIND1 CFB MTARC2 MST1P2 HPX AMBP C3 SERPINA5 TMEM82 FABP1 ITIH4 TMPRSS6 SLC27A2
F13B C8A PLGLB2 HGD RBP4 SLC22A1 SLCO1B1 CYP2D6 APCS AKR1C4 TAT UGT1A4 TMEM37 MST1 FGFR4 TF CFH FMO3 SLC38A3 PRODH2 SAA4 F2 CYP4A22 SLC22A7 CYP2C8
ACOX2 GPT FMO5 F9 POR ADH6 C9 F11 APOC2 SHMT1 HPR PCSK6 CYP2E1 SMLR1 ANGPTL3 ANG ITIH2 HYAL1 PLA2G12B APOA5 MTND4P20 C2orf72 ASGR1 ABCG8 UGT2B4
SERPINA4 F12 ORM2 ABCB4 ADH1C GCKR G6PC1 APOA2 UGT2B7 TDO2 ACSM2B CYP8B1 APOM KNG1 HAO1 CYP4A11 ACAA2 GJB1 RAB17 PON1 MAT1A INHBC ALB C5 ARSL
APOH SERPINA3 RGN TFR2 AOX1 C8B ACSM5 ITIH3 APOC3 HNF4A AGT AHSG A1CF DPYS FTCD CPB2 PCK2 SERPINC1 SERPINA7 CERS2 GLTPD2 NR1H4 SLC10A1 MBL2 EHHADH
PROC ABCC2 UGT1A3 FGL1 GLYCTK ACY1 VTN ORM1 AGXT2 APOB PIPOX C4B_2 ADH4 NR1I2 HNMT ENTPD5 TM4SF5 MLXIPL FGG RP11-903H12.5 ALDH4A1 CYP4F2 RNF128 HRG SEC16B
VNN1 ASGR2 APOC1 SERPINA11 AFM HPD OTC RP4-608O15.3 ACSM2A TST C6 SERPINA1 BHMT2 GYS2 FGB SELENOP HPN C3P1 CYP2C9 SLC25A47 HSD17B6 SERPINF2 HMGCS2 CFHR4 UGT2B10
